Disease: bile duct adenoma
Species: Rattus norvegicus
Database: Alliance of Genome Resources disease annotations
Description: A biliary tract benign neoplasm that results in a small firm white nodule with multiple bile ducts that are located in a fibrous stroma.
Identifier: DOID:5381
Synonyms: Bile Duct Adenomas; cholangioadenoma; Cholangioma; Cholangiomas
Parent terms: is a adenoma; is a Bile Duct Neoplasms
Evidence codes: IAGP association of genotype and phenotype; IEA electronic annotation

Associated genes (1):
- Braf (B-Raf proto-oncogene, serine/threonine kinase): implicated, IAGP PMID:25704541 | implicated via orthology, IEA based on BRAF (Hsa)
